DMRTA1
Homo sapiens, miEAA, NPInter mature

microRNAs (19):
hsa-miR-103a-2-5p, hsa-miR-107, hsa-miR-1248, hsa-miR-137-3p, hsa-miR-1912-3p, hsa-miR-200b-3p, hsa-miR-208a-3p, hsa-miR-208b-3p, hsa-miR-30e-3p, hsa-miR-3130-3p, hsa-miR-3156-5p, hsa-miR-338-3p, hsa-miR-4310, hsa-miR-499a-3p, hsa-miR-548d-3p, hsa-miR-605-5p, hsa-miR-634, hsa-miR-636, hsa-miR-769-3p
